Organism: Schizosaccharomyces pombe
Source: Gene Ontology annotations
Aspect: biological process
Evidence codes: IEA electronic annotation

Genes annotated directly (2):
- mfs1 (MFS family transmembrane transporter Mfs1): involved in, IEA
- caf5 (plasma membrane spermine family transmembrane transporter Caf5): involved in, IEA

GO term: fluconazole transport
The directed movement of fluconazole into, out of or within a cell, or between cells, by means of some agent such as a transporter or pore. Fluconazole is an antifungal drug used for oral candidiasis and cryptococcal meningitis; it is still under study for treatment of vaginal candidiasis and other fungal infections.
Identifier: GO:0015903
Parent terms: is a organic hydroxy compound transport; is a nitrogen compound transport
